SEC61G (Homo sapiens): relations recorded in curated interaction databases

SEC61G interacts with AQP6 (IntAct/BioGRID) [PMID 32296183]; AURKA (BioGRID) [PMID 23443559]; CANX (BioGRID) [PMID 35271311]; CCDC47 (BioGRID) [PMID 35271311]; CREB3 (IntAct/BioGRID) [PMID 21516116]; CREB3L1 (IntAct/BioGRID) [PMID 32296183]; CSNK2B (BioGRID) [PMID 35271311]; DDX39A (BioGRID) [PMID 32393512]; DOT1L (BioGRID) [PMID 35850772]; DRG1 (BioGRID) [PMID 35271311]; ESR2 (BioGRID) [PMID 29509190]; FAM209A (IntAct/BioGRID) [PMID 32296183]; ILF3 (BioGRID) [PMID 35271311]; LCN2 (IntAct/BioGRID) [PMID 32296183]; LRRC25 (IntAct/BioGRID) [PMID 32296183]; MAPK14 (BioGRID) [PMID 36736316]; MAPRE1 (BioGRID) [PMID 35271311]; PEX12 (IntAct/BioGRID) [PMID 32296183]; PSPC1 (BioGRID) [PMID 35271311]; RACK1 (BioGRID) [PMID 35271311]; RBM39 (BioGRID) [PMID 35271311]; RBM42 (BioGRID) [PMID 35271311]; RBM8A (BioGRID) [PMID 35271311]; RIGI (BioGRID) [PMID 32513696]; RPL5 (BioGRID) [PMID 35271311].
SEC61G interacts with RPS16 (BioGRID) [PMID 35271311]; SEC61A1 (BioGRID/HPRD) [PMID 10212142, 24497544]; SEC61A2 (HPRD) [PMID 10212142]; SEC61B (BioGRID/HPRD) [PMID 10212142, 35271311]; SFTPC (IntAct/BioGRID) [PMID 25416956]; SRP19 (BioGRID) [PMID 35271311]; SRP68 (BioGRID) [PMID 35271311]; SRP9 (BioGRID) [PMID 35271311]; TMEM51 (IntAct/BioGRID) [PMID 32296183]; TOP2A (BioGRID) [PMID 35271311]; TUBGCP3 (BioGRID) [PMID 23443559].
SEC61G is in a complex with SEC61A1 (IntAct) [PMID 14681455, 35940906]; SEC61A2 (IntAct) [PMID 14681455, 35940906]; SEC61B (IntAct) [PMID 14681455, 35940906].